Organism: Homo sapiens
Source: Harmonizome dataset CTD Gene-Chemical Interactions
Set type: chemical
Association: gene-chemical associations by manual literature curation
Measurement: association by literature curation

Genes (7):
- FAAH (fatty acid amide hydrolase)
- PLA2G7 (phospholipase A2 group VII)
- FGF2 (fibroblast growth factor 2)
- ABHD16A (abhydrolase domain containing 16A, phospholipase)
- NCAM1 (neural cell adhesion molecule 1)
- TRPC6 (transient receptor potential cation channel subfamily C member 6)
- GAP43 (growth associated protein 43)

Set: 1,6-bis(cyclohexyloximinocarbonyl)hexane
Link: http://ctdbase.org/detail.go?type=chem&acc=C036535
